Organism: Homo sapiens
Source: Gene Ontology annotations
Aspect: biological process
Evidence codes: IDA direct assay; IMP mutant phenotype; ISS sequence or structural similarity

Genes annotated directly (2):
- SLC5A1 (solute carrier family 5 member 1): involved in, IMP (has input methyl alpha-D-glucopyranoside; has target start location external side of plasma membrane; has target end location cytoplasmic side of plasma membrane) PMID:17130520; IDA (has input methyl alpha-D-glucopyranoside; has target start location external side of plasma membrane; has target end location cytoplasmic side of plasma membrane) PMID:20980548; ISS (has input methyl alpha-D-glucopyranoside)
- SLC5A2 (solute carrier family 5 member 2): involved in, IDA (has input methyl alpha-D-glucopyranoside; has target start location external side of plasma membrane; has target end location cytoplasmic side of plasma membrane) PMID:20980548; IDA (has target start location external side of plasma membrane; has target end location cytoplasmic side of plasma membrane; has input methyl alpha-D-glucopyranoside) PMID:26376857

GO term: alpha-glucoside transport
The directed movement of alpha-glucosides into, out of or within a cell, or between cells, by means of some agent such as a transporter or pore. Alpha-glucosides are glycosides in which the sugar group is a glucose residue, and the anomeric carbon of the bond is in an alpha configuration.
Identifier: GO:0000017
Parent terms: is a glucoside transport
